GO term: positive regulation of establishment of protein localization
Species: Gallus gallus
Database: Gene Ontology annotations
Description: Any process that activates or increases the frequency, rate or extent of establishment of protein localization.
Identifier: GO:1904951
Synonyms: positive regulation of establishment of protein localisation; positive regulation of protein positioning; positive regulation of protein recruitment; up regulation of establishment of protein localisation; up regulation of establishment of protein localization; up regulation of protein positioning
Parent terms: is a positive regulation of biological process; is a regulation of establishment of protein localization
Regulates: positively regulates establishment of protein localization
Child terms with annotated genes: positive regulation of protein transport (109); positive regulation of protein targeting to membrane (14)
Aspect: biological process
Evidence codes: IEA electronic annotation

Genes annotated directly (2):
- CEP135 (centrosomal protein 135): involved in, IEA
- CENPJ (centromere protein J): involved in, IEA

Further genes annotated to more specific terms (122):
- TM7SF3 (transmembrane 7 superfamily member 3)
- LRRC8A (leucine rich repeat containing 8 VRAC subunit A)
- CD2AP (CD2 associated protein)
- ITGB1BP1 (integrin subunit beta 1 binding protein 1)
- CHP1 (calcineurin like EF-hand protein 1)
- ECT2 (epithelial cell transforming 2)
- TMEM97 (transmembrane protein 97)
- HRAS (HRas proto-oncogene, GTPase)
- PDCD10 (programmed cell death 10)
- DCTN1 (dynactin subunit 1)
- PIK3R1 (phosphoinositide-3-kinase regulatory subunit 1)
- PRPF4B (pre-mRNA processing factor 4B)
- GPRC6A (G protein-coupled receptor class C group 6 member A)
- JUP (junction plakoglobin)
- EP300 (E1A binding protein p300)
- GAS6 (growth arrest specific 6)
- MYH10 (myosin, heavy chain 10, non-muscle)
- KIF20B (kinesin family member 20B)
- CAPN10 (calpain 10)
- CAMK1 (calcium/calmodulin dependent protein kinase I)
- RAB7L1 (RAB7, member RAS oncogene family-like 1)
- ZIC1 (Zic family member 1)
- C2CD5 (C2 calcium dependent domain containing 5)
- TCF7L2 (transcription factor 7-like 2 (T-cell specific, HMG-box))
- TGFB3 (transforming growth factor beta 3)
- ADAM9 (ADAM metallopeptidase domain 9)
- ATP13A2 (ATPase 13A2)
- ARF6 (ADP ribosylation factor 6)
- TRPM5 (transient receptor potential cation channel, subfamily M, member 5)
- PGRMC1 (progesterone receptor membrane component 1)
- RAN (RAN, member RAS oncogene family)
- YWHAE (tyrosine 3-monooxygenase/tryptophan 5-monooxygenase activation protein epsilon)
- ATP2C1 (ATPase secretory pathway Ca2+ transporting 1)
- PCM1 (pericentriolar material 1)
- CDH1 (cadherin 1)
- FYN (FYN proto-oncogene, Src family tyrosine kinase)
- GOLPH3L (golgi phosphoprotein 3 like)
- PIK3R2 (phosphoinositide-3-kinase regulatory subunit 2)
- FRMD4A (FERM domain containing 4A)
- TLR4 (toll like receptor 4)
- CNST (consortin, connexin sorting protein)
- OAZ1 (ornithine decarboxylase antizyme 1)
- PTPN23 (protein tyrosine phosphatase, non-receptor type 23)
- RBP4 (retinol binding protein 4)
- DOC2B (double C2 domain beta)
- UBR5 (ubiquitin protein ligase E3 component n-recognin 5)
- FUT11 (fucosyltransferase 11)
- MLXIPL (MLX interacting protein like)
- PRR5L (proline rich 5 like)
- SYTL4 (synaptotagmin like 4)
- ZFAND1 (zinc finger AN1-type containing 1)
- SLC2A2 (solute carrier family 2 member 2)
- ABCC8 (ATP binding cassette subfamily C member 8)
- PTPN22 (protein tyrosine phosphatase non-receptor type 22)
- RIPOR1 (RHO family interacting cell polarization regulator 1)
- ADCY8 (adenylate cyclase 8)
- DNM1L (dynamin 1 like)
- SFN (stratifin)
- LOC101750560 (uncharacterized LOC101750560)
- A0A8V0XY91
- RFX6 (regulatory factor X6)
- ZPR1 (ZPR1 zinc finger)
- PPID (peptidylprolyl isomerase D)
- ISL1 (ISL LIM homeobox 1)
- RBM22 (RNA binding motif protein 22)
- EDEM2 (ER degradation enhancing alpha-mannosidase like protein 2)
- GPER1 (G protein-coupled estrogen receptor 1)
- HCLS1 (hematopoietic cell-specific Lyn substrate 1)
- VPS35 (VPS35 retromer complex component)
- CIB1 (calcium and integrin binding family member 1)
- PRKD1 (protein kinase D1)
- RAPGEF3 (Rap guanine nucleotide exchange factor 3)
- NEUROD1 (neuronal differentiation 1)
- PLK3 (polo like kinase 3)
- MIEF1 (mitochondrial elongation factor 1)
- BAG3 (BCL2 associated athanogene 3)
- WLS (wntless Wnt ligand secretion mediator)
- IGF1 (insulin like growth factor 1)
- ABCG1 (ATP binding cassette subfamily G member 1)
- TARDBP (TAR DNA binding protein)
- FGG (fibrinogen gamma chain)
- A0A8V0YJ50
- EFNA5 (ephrin A5)
- GCK (glucokinase)
- HDAC3 (histone deacetylase 3)
- ACSL3 (acyl-CoA synthetase long chain family member 3)
- TMEM181 (transmembrane protein 181)
- CACNG4 (calcium voltage-gated channel auxiliary subunit gamma 4)
- MIEF2 (mitochondrial elongation factor 2)
- GCG (glucagon)
- CEMIP (cell migration inducing hyaluronan binding protein)
- TPR (translocated promoter region, nuclear basket protein)
- CACNA2D1 (calcium voltage-gated channel auxiliary subunit alpha2delta 1)
- IPO5 (importin 5)
- STOM (stomatin)
- OAZ2 (ornithine decarboxylase antizyme 2)
- MFF (mitochondrial fission factor)
- RAC1 (ras-related C3 botulinum toxin substrate 1 (rho family, small GTP binding protein Rac1))
- AACS (acetoacetyl-CoA synthetase)
- ZC3H12A (zinc finger CCCH-type containing 12A)
- HYAL2 (hyaluronidase 2)
- RXRA (retinoid X receptor alpha)
- C2CD2L (C2CD2 like)
- FGB (fibrinogen beta chain)
- TMED10 (transmembrane p24 trafficking protein 10)
- FUT10 (fucosyltransferase 10)
- RACK1 (receptor for activated C kinase 1)
- MLLT6 (MLLT6, PHD finger domain containing)
- MCU (mitochondrial calcium uniporter)
- TGFBR2 (transforming growth factor beta receptor 2)
- TENM1 (teneurin transmembrane protein 1)
- TRIM28 (tripartite motif containing 28)
- TGFB2 (transforming growth factor beta 2)
- C1QTNF3 (C1q and TNF related 3)
- CEP131 (centrosomal protein 131)
- B3GAT3 (beta-1,3-glucuronyltransferase 3)
- EDEM1 (ER degradation enhancing alpha-mannosidase like protein 1)
- XPO4 (exportin 4)
- ANKRD1 (ankyrin repeat domain 1)
- CEP290 (centrosomal protein 290)
- ERBB2 (erb-b2 receptor tyrosine kinase 2)
- KCNB1 (potassium voltage-gated channel subfamily B member 1)
